Taminadenant
Homo sapiens, Probes & Drugs

Targets (4):
- ADORA1 (adenosine A1 receptor): cellular pActivity 5.6
- ADORA2A (adenosine A2a receptor): antagonist; biochemical pActivity 7.76; cellular pActivity 7.92; drug target
- ADORA2B (adenosine A2b receptor): cellular pActivity 6.08
- ADORA3 (adenosine A3 receptor): cellular pActivity 5.3
